Organism: Homo sapiens
Source: Harmonizome dataset Pathway Commons Protein-Protein Interactions
Set type: interacting protein
Association: protein-protein associations from low-throughput or high-throughput protein-protein interaction data
Measurement: association by data aggregation

Genes (2):
- SF3A2 (splicing factor 3a subunit 2)
- A2M (alpha-2-macroglobulin)

Gene set: RETN
resistin. This gene belongs to the family defined by the mouse resistin-like genes. The characteristic feature of this family is the C-terminal stretch of 10 cys residues with identical spacing. The mouse homolog of this protein is secreted by adipocytes, and may be the hormone potentially linking obesity to type II diabetes. Alternatively spliced transcript variants encoding the same protein have been found for this gene. [provided by RefSeq, Jul 2010] (NCBI Entrez Gene Database, 56729)
Link: http://www.ncbi.nlm.nih.gov/gene/56729
